PDCD11 (Homo sapiens): relations recorded in curated interaction databases

PDCD11 interacts with AATF (BioGRID) [PMID 31363146]; ABT1 (BioGRID) [PMID 33961781]; ACE2 (BioGRID) [PMID 36057605]; ADARB1 (BioGRID) [PMID 33961781]; AEN (BioGRID) [PMID 33961781]; AKAP14 (BioGRID) [PMID 33961781]; AKR7L (BioGRID) [PMID 33961781]; ANKRD55 (BioGRID) [PMID 31620119]; ANLN (BioGRID) [PMID 31586073]; ANOS1 (BioGRID) [PMID 33961781]; APEX1 (BioGRID) [PMID 34079125]; APOBEC3C (BioGRID) [PMID 33961781]; ARL13B (BioGRID) [PMID 33961781]; ATP1A1 (BioGRID) [PMID 35681168]; AUH (BioGRID) [PMID 32877691]; AURKAIP1 (IntAct/BioGRID) [PMID 29568061]; BAG6 (IntAct/BioGRID) [PMID 26496610]; BET1 (IntAct/BioGRID) [PMID 29568061]; BIRC3 (BioGRID) [PMID 30948266]; BMI1 (BioGRID) [PMID 24457600]; BMS1 (BioGRID) [PMID 33961781]; BRAF (BioGRID) [PMID 27034005]; BRD7 (BioGRID) [PMID 30940648]; BRIX1 (BioGRID) [PMID 33961781]; BUD13 (BioGRID) [PMID 33961781].
PDCD11 interacts with CAND1 (IntAct/BioGRID) [PMID 21145461]; CBX1 (IntAct/BioGRID) [PMID 26496610]; CBX8 (IntAct/BioGRID) [PMID 21282530]; CCDC137 (BioGRID) [PMID 33961781]; CCDC8 (BioGRID) [PMID 24711643]; CCNF (BioGRID) [PMID 36114006]; CD6 (BioGRID) [PMID 33961781]; CDK9 (BioGRID) [PMID 26209609]; CDKL2 (IntAct/BioGRID) [PMID 32707033]; CDKN2AIP (BioGRID) [PMID 33961781]; CEBPZ (BioGRID) [PMID 33961781]; CENPA (BioGRID) [PMID 34079125]; CEP164 (IntAct/BioGRID) [PMID 26638075]; CEP19 (BioGRID) [PMID 33961781]; CFTR (IntAct) [PMID 36012204]; CHCHD1 (BioGRID) [PMID 32877691]; CHD3 (BioGRID) [PMID 28977666]; CHD4 (BioGRID) [PMID 28977666]; CHMP4C (BioGRID) [PMID 31586073]; CIC (BioGRID) [PMID 29844126]; CIT (BioGRID) [PMID 31586073]; CLK3 (BioGRID) [PMID 33961781]; COIL (BioGRID) [PMID 34079125]; COX8A (BioGRID) [PMID 34079125]; CUL3 (IntAct/BioGRID) [PMID 21145461].
PDCD11 interacts with CUL7 (BioGRID) [PMID 24711643]; DCAF4 (BioGRID) [PMID 37689310]; DCPS (BioGRID) [PMID 29478914]; DDRGK1 (BioGRID) [PMID 32807901]; DDX21 (BioGRID) [PMID 33961781]; DDX23 (BioGRID) [PMID 34079125]; DDX27 (BioGRID) [PMID 33961781]; DDX31 (BioGRID) [PMID 33961781]; DDX54 (BioGRID) [PMID 33961781]; DGKZ (BioGRID) [PMID 33961781]; DHX40 (BioGRID) [PMID 34079125]; DNAJB6 (BioGRID) [PMID 33957083]; DNAJC9 (BioGRID) [PMID 33957083]; DOT1L (BioGRID) [PMID 35850772]; E2F4 (BioGRID) [PMID 35253629]; E2F6 (BioGRID) [PMID 33961781]; EED (BioGRID) [PMID 24457600]; EIF2AK2 (IntAct/BioGRID) [PMID 32707033]; EIF6 (BioGRID) [PMID 34079125]; EPRS1 (IntAct/BioGRID) [PMID 30021884]; ERBB2 (IntAct/BioGRID) [PMID 31980649]; ERCC4 (BioGRID) [PMID 33961781]; ESR1 (IntAct/BioGRID) [PMID 31527615]; ESR2 (BioGRID) [PMID 29509190]; ETV3 (IntAct/BioGRID) [PMID 35140242].
PDCD11 interacts with EXOSC4 (BioGRID) [PMID 33961781]; FANCC (BioGRID) [PMID 33961781]; FBL (IntAct/BioGRID) [PMID 26186194, 29568061, 34079125]; FGF13 (BioGRID) [PMID 33961781]; FGF3 (IntAct/BioGRID) [PMID 28514442, 33961781]; FGF8 (IntAct/BioGRID) [PMID 28514442, 33961781]; FGFBP1 (BioGRID) [PMID 33961781]; FKBP5 (BioGRID) [PMID 35271311]; FOSL1 (BioGRID) [PMID 33961781]; FRK (IntAct/BioGRID) [PMID 32707033]; FTSJ3 (BioGRID) [PMID 33961781]; FZR1 (BioGRID) [PMID 33306668]; G3BP1 (IntAct) [PMID 34901782]; GATAD1 (BioGRID) [PMID 33961781]; GRSF1 (BioGRID) [PMID 29395067, 32877691]; GRWD1 (BioGRID) [PMID 29991511]; GSK3B (IntAct/BioGRID) [PMID 32707033]; GTF3C4 (BioGRID) [PMID 33961781]; H1-2 (BioGRID) [PMID 33961781]; H1-4 (BioGRID) [PMID 33961781]; H1-5 (IntAct) [PMID 30021884]; H2AB2 (BioGRID) [PMID 33961781]; H2AB3 (BioGRID) [PMID 33961781]; H2AC4 (BioGRID) [PMID 27248496]; H2AC8 (BioGRID) [PMID 27248496].
PDCD11 interacts with H4C1 (BioGRID) [PMID 30804502]; H4C11 (BioGRID) [PMID 30804502]; H4C12 (BioGRID) [PMID 30804502]; H4C13 (BioGRID) [PMID 30804502]; H4C14 (BioGRID) [PMID 30804502]; H4C15 (BioGRID) [PMID 30804502]; H4C16 (BioGRID) [PMID 30804502]; H4C2 (BioGRID) [PMID 30804502]; H4C3 (BioGRID) [PMID 30804502]; H4C4 (BioGRID) [PMID 30804502]; H4C5 (BioGRID) [PMID 30804502]; H4C6 (BioGRID) [PMID 30804502]; H4C8 (BioGRID) [PMID 30804502]; H4C9 (BioGRID) [PMID 30804502]; HAPSTR1 (BioGRID) [PMID 33660365]; HDAC11 (IntAct/BioGRID) [PMID 23752268]; HERC5 (BioGRID) [PMID 33961781]; HMGN2 (IntAct/BioGRID) [PMID 30021884]; HNRNPA1 (BioGRID) [PMID 26186194]; HNRNPCL2 (BioGRID) [PMID 33961781]; HNRNPH1 (BioGRID) [PMID 26760575]; HNRNPU (IntAct/BioGRID) [PMID 26496610]; HSPA1A (BioGRID) [PMID 32687490]; HSPA1B (BioGRID) [PMID 32687490]; HSPA7 (BioGRID) [PMID 32687490].
PDCD11 interacts with IFI16 (IntAct/BioGRID) [PMID 25665578, 25693804, 31665637]; IFNA14 (BioGRID) [PMID 33961781]; ILF3 (BioGRID) [PMID 33961781]; ISG20L2 (BioGRID) [PMID 33961781]; JUN (IntAct) [PMID 25609649]; KIAA1549 (BioGRID) [PMID 27034005]; KIF14 (BioGRID) [PMID 31586073]; KIF23 (BioGRID) [PMID 31586073]; KLF12 (IntAct/BioGRID) [PMID 35140242]; KLF4 (IntAct/BioGRID) [PMID 35140242]; KLF9 (IntAct/BioGRID) [PMID 35140242]; KPNA1 (BioGRID) [PMID 33961781]; LARP7 (BioGRID) [PMID 29845934]; LGALS9 (BioGRID) [PMID 31995728]; LGR4 (BioGRID) [PMID 24639526]; LHX1 (IntAct/BioGRID) [PMID 35140242]; LHX2 (IntAct/BioGRID) [PMID 35140242]; LIN28A (IntAct/BioGRID) [PMID 33961781, 34816099]; LLPH (BioGRID) [PMID 33961781]; LMNA (IntAct/BioGRID) [PMID 30021884, 32344865]; LRRC71 (IntAct/BioGRID) [PMID 30021884]; MACROH2A2 (IntAct/BioGRID) [PMID 28514442, 33961781]; MAFB (BioGRID) [PMID 31822558]; MAGEA9 (BioGRID) [PMID 33961781]; MAGEA9B (BioGRID) [PMID 33961781].
PDCD11 interacts with MAGEB2 (BioGRID) [PMID 33961781]; MAK16 (BioGRID) [PMID 33961781]; MAP3K14 (IntAct/BioGRID) [PMID 32707033]; MAPK8IP2 (BioGRID) [PMID 33961781]; MAST1 (IntAct/BioGRID) [PMID 32707033]; MAU2 (BioGRID) [PMID 31010829]; MECP2 (IntAct/BioGRID) [PMID 28514442, 33961781]; MEN1 (BioGRID) [PMID 35850772]; MIR1-1 (BioGRID) [PMID 28431233]; MIR1-2 (BioGRID) [PMID 28431233]; MIR106A (BioGRID) [PMID 28431233]; MIR106B (BioGRID) [PMID 28431233]; MIR107 (BioGRID) [PMID 28431233]; MIR10B (BioGRID) [PMID 28431233]; MIR122 (BioGRID) [PMID 28431233]; MIR128-1 (BioGRID) [PMID 28431233]; MIR128-2 (BioGRID) [PMID 28431233]; MIR138-1 (BioGRID) [PMID 28431233]; MIR138-2 (BioGRID) [PMID 28431233]; MIR140 (BioGRID) [PMID 28431233]; MIR141 (BioGRID) [PMID 28431233]; MIR143 (BioGRID) [PMID 28431233]; MIR145 (BioGRID) [PMID 28431233]; MIR155 (BioGRID) [PMID 28431233]; MIR15A (BioGRID) [PMID 28431233].
PDCD11 interacts with MIR15B (BioGRID) [PMID 28431233]; MIR16-1 (BioGRID) [PMID 28431233]; MIR16-2 (BioGRID) [PMID 28431233]; MIR17 (BioGRID) [PMID 28431233]; MIR18A (BioGRID) [PMID 28431233]; MIR18B (BioGRID) [PMID 28431233]; MIR199A1 (BioGRID) [PMID 28431233]; MIR199A2 (BioGRID) [PMID 28431233]; MIR19A (BioGRID) [PMID 28431233]; MIR19B1 (BioGRID) [PMID 28431233]; MIR19B2 (BioGRID) [PMID 28431233]; MIR200A (BioGRID) [PMID 28431233]; MIR200B (BioGRID) [PMID 28431233]; MIR200C (BioGRID) [PMID 28431233]; MIR205 (BioGRID) [PMID 28431233]; MIR206 (BioGRID) [PMID 28431233]; MIR20A (BioGRID) [PMID 28431233]; MIR20B (BioGRID) [PMID 28431233]; MIR21 (BioGRID) [PMID 28431233]; MIR214 (BioGRID) [PMID 28431233]; MIR221 (BioGRID) [PMID 28431233]; MIR222 (BioGRID) [PMID 28431233]; MIR25 (BioGRID) [PMID 28431233]; MIR29A (BioGRID) [PMID 28431233]; MIR29B1 (BioGRID) [PMID 28431233].
PDCD11 interacts with MIR29B2 (BioGRID) [PMID 28431233]; MIR29C (BioGRID) [PMID 28431233]; MIR31 (BioGRID) [PMID 28431233]; MIR34A (BioGRID) [PMID 28431233]; MIR34B (BioGRID) [PMID 28431233]; MIR34C (BioGRID) [PMID 28431233]; MIR363 (BioGRID) [PMID 28431233]; MIR429 (BioGRID) [PMID 28431233]; MIR451A (BioGRID) [PMID 28431233]; MIR7-2 (BioGRID) [PMID 28431233]; MIR7-3 (BioGRID) [PMID 28431233]; MIR9-1 (BioGRID) [PMID 28431233]; MIR9-2 (BioGRID) [PMID 28431233]; MIR9-3 (BioGRID) [PMID 28431233]; MIR92A1 (BioGRID) [PMID 28431233]; MIR92A2 (BioGRID) [PMID 28431233]; MIR93 (BioGRID) [PMID 28431233]; MIR98 (BioGRID) [PMID 28431233]; MIRLET7A1 (BioGRID) [PMID 28431233]; MIRLET7A2 (BioGRID) [PMID 28431233]; MIRLET7A3 (BioGRID) [PMID 28431233]; MIRLET7B (BioGRID) [PMID 28431233]; MIRLET7C (BioGRID) [PMID 28431233]; MIRLET7D (BioGRID) [PMID 28431233]; MIRLET7E (BioGRID) [PMID 28431233].
PDCD11 interacts with MIRLET7F1 (BioGRID) [PMID 28431233]; MIRLET7F2 (BioGRID) [PMID 28431233]; MIRLET7G (BioGRID) [PMID 28431233]; MIRLET7I (BioGRID) [PMID 28431233]; MNDA (IntAct/BioGRID) [PMID 25665578]; MRPL52 (BioGRID) [PMID 33961781]; MRPS26 (BioGRID) [PMID 32877691]; MTDH (IntAct/BioGRID) [PMID 22199357, 34591612]; MTF1 (BioGRID) [PMID 28416769]; MYC (IntAct/BioGRID) [PMID 17353931, 29467282, 30415952, 35013218, 36424410]; MYCN (BioGRID) [PMID 35013218]; NDC80 (BioGRID) [PMID 33961781]; NEIL1 (BioGRID) [PMID 33961781]; NEPRO (BioGRID) [PMID 33961781]; NFKB1 (IntAct/HPRD) [PMID 14624448]; NIFK (BioGRID) [PMID 34079125]; NLE1 (BioGRID) [PMID 37689310]; NOC2L (BioGRID) [PMID 33961781]; NOC3L (BioGRID) [PMID 33961781]; NOG (BioGRID) [PMID 33961781]; NOL6 (BioGRID) [PMID 33961781]; NOL7 (IntAct/BioGRID) [PMID 30021884]; NOP2 (BioGRID) [PMID 33961781]; NOP56 (BioGRID) [PMID 34079125]; NOP9 (BioGRID) [PMID 33961781].
PDCD11 interacts with NPM1 (IntAct/BioGRID) [PMID 26496610, 33961781, 35271311]; NR2C2 (BioGRID) [PMID 30463901]; NTRK1 (BioGRID) [PMID 25921289]; NUP43 (BioGRID) [PMID 37689310]; OBSL1 (BioGRID) [PMID 24711643]; OPTN (BioGRID) [PMID 33545068]; PAIP2B (BioGRID) [PMID 33961781]; PARP1 (BioGRID) [PMID 34079125]; PAXIP1 (BioGRID) [PMID 22990118]; PDIK1L (BioGRID) [PMID 33961781]; PDS5A (BioGRID) [PMID 31010829]; PKN2 (BioGRID) [PMID 35271311]; PLEKHA4 (BioGRID) [PMID 31091453]; PLEKHO1 (IntAct/BioGRID) [PMID 28514442, 33961781]; PNMA8A (BioGRID) [PMID 33961781]; POLR1E (BioGRID) [PMID 34079125]; POLR1G (BioGRID) [PMID 34079125]; POP4 (BioGRID) [PMID 33961781]; POP7 (BioGRID) [PMID 33961781]; PPM1A (IntAct/BioGRID) [PMID 30021884]; PPP1CC (BioGRID) [PMID 30344098]; PRC1 (BioGRID) [PMID 31586073]; PRKRA (BioGRID) [PMID 33961781]; PSKH1 (IntAct/BioGRID) [PMID 32707033]; PTGES3 (BioGRID) [PMID 33961781].
PDCD11 interacts with PUM3 (BioGRID) [PMID 33961781]; PURG (BioGRID) [PMID 33961781]; RAB11A (IntAct/BioGRID) [PMID 29568061]; RAB9A (IntAct/BioGRID) [PMID 29568061]; RAF1 (BioGRID) [PMID 36244648]; RARA (BioGRID) [PMID 26496610, 33961781, 35271311]; RBM19 (BioGRID) [PMID 33961781]; RBM28 (BioGRID) [PMID 33961781]; RBM4 (IntAct/BioGRID) [PMID 28514442, 33961781]; RBM4B (BioGRID) [PMID 33961781]; RC3H1 (BioGRID) [PMID 30209976]; RC3H2 (BioGRID) [PMID 30209976]; RELA (IntAct/HPRD) [PMID 14624448]; RHOA (BioGRID) [PMID 31871319]; RNF168 (BioGRID) [PMID 27558965]; RNF2 (BioGRID) [PMID 24457600]; RPF2 (BioGRID) [PMID 33961781]; RPGRIP1L (IntAct/BioGRID) [PMID 26638075]; RPL13 (BioGRID) [PMID 33961781]; RPL13A (BioGRID) [PMID 33961781]; RPL15 (BioGRID) [PMID 33961781]; RPL17 (BioGRID) [PMID 33961781]; RPL18 (IntAct/BioGRID) [PMID 28514442, 33961781]; RPL18A (IntAct/BioGRID) [PMID 28514442, 33961781]; RPL23A (BioGRID) [PMID 33961781].
PDCD11 interacts with RPL23AP32 (BioGRID) [PMID 33961781]; RPL26L1 (BioGRID) [PMID 33961781]; RPL28 (BioGRID) [PMID 33961781]; RPL3 (BioGRID) [PMID 33961781]; RPL31 (BioGRID) [PMID 34079125]; RPL36 (BioGRID) [PMID 33961781]; RPL36AL (BioGRID) [PMID 33961781]; RPL4 (BioGRID) [PMID 33961781]; RPL5 (BioGRID) [PMID 33961781]; RPL8 (BioGRID) [PMID 33961781]; RPLP0 (BioGRID) [PMID 33961781]; RPP25 (BioGRID) [PMID 33961781]; RPP25L (BioGRID) [PMID 33961781]; RPP40 (BioGRID) [PMID 33961781]; RPS14 (IntAct/BioGRID) [PMID 28514442]; RPS16 (BioGRID) [PMID 33961781]; RPS24 (BioGRID) [PMID 34079125]; RPS3 (BioGRID) [PMID 33961781]; RPS6 (IntAct/BioGRID) [PMID 29568061, 33961781, 34079125]; RRP1B (IntAct) [PMID 20926688]; RRP7A (BioGRID) [PMID 33961781]; RRP8 (IntAct/BioGRID) [PMID 28514442, 33961781]; RRS1 (BioGRID) [PMID 33961781]; RSBN1 (IntAct/BioGRID) [PMID 28514442]; S100A8 (IntAct/BioGRID/HPRD) [PMID 16169070].
PDCD11 interacts with SCARB2 (IntAct/BioGRID) [PMID 30833792]; SCARNA22 (BioGRID) [PMID 22751105]; SENP3 (BioGRID) [PMID 33961781]; SGPL1 (IntAct/BioGRID) [PMID 30021884]; SIRT7 (BioGRID) [PMID 22586326]; SLIRP (BioGRID) [PMID 32877691]; SLX4 (BioGRID) [PMID 37071664]; SMC1A (BioGRID) [PMID 31010829]; SMC3 (BioGRID) [PMID 31010829]; SMC5 (IntAct) [PMID 36373674]; SNRNP40 (BioGRID) [PMID 37689310]; SOX15 (IntAct/BioGRID) [PMID 35140242]; SOX2 (IntAct/BioGRID) [PMID 34732716, 35140242]; SPTY2D1 (BioGRID) [PMID 33961781]; SRP68 (BioGRID) [PMID 33961781]; SRPK1 (IntAct/BioGRID) [PMID 32707033]; SRPK2 (IntAct/BioGRID) [PMID 32707033, 33961781]; SRPK3 (IntAct/BioGRID) [PMID 23602568, 32707033]; SRSF6 (BioGRID) [PMID 33961781]; SSBP4 (BioGRID) [PMID 33961781]; STAG2 (BioGRID) [PMID 31010829]; STAU1 (BioGRID) [PMID 29395067]; STIP1 (BioGRID) [PMID 33239621]; SUPT6H (BioGRID) [PMID 26344197]; SURF6 (BioGRID) [PMID 33961781].
PDCD11 interacts with SUZ12 (BioGRID) [PMID 24457600]; SYK (IntAct/BioGRID) [PMID 32707033]; TAF1A (BioGRID) [PMID 33961781]; TIPARP (BioGRID) [PMID 35439318]; TLX2 (IntAct/BioGRID) [PMID 35140242]; TMEM67 (IntAct/BioGRID) [PMID 26638075]; TOLLIP (BioGRID) [PMID 33961781]; TOP3B (BioGRID) [PMID 35748872]; TP53 (BioGRID) [PMID 32807901]; TRIM28 (BioGRID) [PMID 29955894]; TRIM50 (BioGRID) [PMID 28431233]; TRIM67 (BioGRID) [PMID 36215168]; TRMT10B (BioGRID) [PMID 33961781]; TTC21A (IntAct) [PMID 30021884]; TTC28 (IntAct/BioGRID) [PMID 30021884]; USE1 (BioGRID) [PMID 33961781]; VIRMA (BioGRID) [PMID 29507755]; VRK3 (IntAct/BioGRID) [PMID 32707033]; WDR5 (BioGRID) [PMID 33022573]; WIF1 (BioGRID) [PMID 33961781]; XPC (IntAct) [PMID 34591642]; XRN2 (BioGRID) [PMID 29395067]; ZBTB2 (BioGRID) [PMID 33301849]; ZC3H10 (BioGRID) [PMID 33961781]; ZC3H13 (IntAct/BioGRID) [PMID 30021884].
PDCD11 interacts with ZC3H18 (BioGRID) [PMID 29298432]; ZC3H3 (BioGRID) [PMID 33961781]; ZC3HAV1 (BioGRID) [PMID 33961781]; ZNF330 (BioGRID) [PMID 34079125]; ZNF467 (BioGRID) [PMID 33961781]; ZNF48 (BioGRID) [PMID 33961781]; ZNF512 (IntAct/BioGRID) [PMID 28514442, 33961781]; ZSCAN31 (IntAct/BioGRID) [PMID 28514442]; ZSCAN32 (BioGRID) [PMID 33961781].